Organism: Xenopus laevis
Source: Gene Ontology annotations
Aspect: molecular function
Evidence codes: IEA electronic annotation; ISS sequence or structural similarity

Genes annotated directly (2):
- ppp1r3c.S: enables, ISS
- shoc2.S (SHOC2 leucine-rich repeat scaffold protein S homeolog): enables, ISS

Genes annotated directly: enables, IEA (10):
ppp6r1.S, mtmr3.S, ppp1r3c.L, mtmr3.L, ppp6r1.L, ppp6r3.L, ppp6r3.S, mtmr4.S, ppp6r2.L, mtmr4.L

Further genes annotated to more specific terms (6):
- arpp19.L (cAMP regulated phosphoprotein 19kDa L homeolog)
- arpp19.S (cAMP regulated phosphoprotein 19kDa S homeolog)
- ensa.S (endosulfine alpha S homeolog)
- mastl.L (microtubule associated serine/threonine kinase like L homeolog)
- phactr4.L
- phactr4.S

GO term: protein phosphatase binding
Binding to a protein phosphatase.
Identifier: GO:0019903
Parent terms: is a phosphatase binding
Child terms with annotated genes: protein phosphatase 1 binding (2); protein phosphatase 2A binding (4)
